microRNA set: GO0009880 embryonic pattern specification
Species: Mus musculus
Database: miEAA, miRWalk GO mature

microRNAs (16):
mmu-miR-136-5p, mmu-miR-140-5p, mmu-miR-149-5p, mmu-miR-15a-5p, mmu-miR-16-5p, mmu-miR-17-5p, mmu-miR-18a-5p, mmu-miR-23b-3p, mmu-miR-24-3p, mmu-miR-27b-3p, mmu-miR-30e-5p, mmu-miR-31-5p, mmu-miR-324-3p, mmu-miR-455-3p, mmu-miR-758-3p, mmu-miR-7b-5p
